PRMT3 (protein arginine methyltransferase 3)
Homo sapiens, ChEA3 tissue library, innate immunity

Content: genes co-expressed with the factor in samples of this tissue

Co-expressed genes (300):
CCT8, CCT6A, WDR3, MTREX, HEATR1, UCHL5, LRPPRC, WDR12, POLR1B, BMS1, HSPA8, NDC1, PFAS, CCT5, PPAT, MCM3, INTS13, URB1, DDX18, ANAPC1, MCM6, GFM1, EPRS1, GMPS, GART,
MCM2, FARSB, TCP1, DKC1, PAICS, PRKDC, POLR1A, DARS2, PAPOLA, NOLC1, ABCE1, DDX21, IPO7, SRPK1, RBL1, CCT2, CCT7, PPP1CC, API5, IPO11, AHCTF1, C1QBP, DSCC1, MCTS2, HSPD1,
HNRNPK, RAN, HASPIN, MCM7, PRMT5, MCM4, ANKRD18EP, XRN2, NAT10, MBLAC2, CSE1L, UBA2, CEP85, TMED2, CAD, SELENOI, GUF1, DHX9, GEMIN5, LDHB, UTP20, SMARCAD1, NAA15, URB2, DIMT1,
MRPS35, CASP8AP2, MTDH, PRPF40A, IARS1, NAPEPLD, MRPL3, CARNMT1, HSP90AB1, NLE1, METAP1, POLE2, BCLAF1, SF3A3, NARS2, KNSTRN, G3BP1, WRN, XRCC5, SUPT16H, AK2, NCAPD3, PDCD11, CCT3, POLR3B,
RFC5, ATPSCKMT, XRCC6, TRUB1, CDCA7, PPP5C, CTR9, LARS1, CAPRIN1, PA2G4, IDE, DCLRE1A, SMC2, POLR3G, GCSHP5, NUP155, CCT4, PDS5A, EIF3E, SRSF1, DDX46, RFC3, ILF2, TARS1, DTD2,
NARS1, HSPA9, ACTL6A, WDHD1, PUS7, UTP15, XPO4, AQR, USP1, VRK1, TRAP1, VIRMA, MAD2L1, GMCL1, EIF3C, XPO1, MRPS27, LSG1, MTHFD1L, POLA1, RINT1, UTP4, ZHX1, ALDH18A1, SRP72,
RAD54B, KICS2, TFAM, EDEM3, CIP2A, BRCA1, UCK2, CS, ZNF184, BAG2, ZFR, RUVBL1, GLMN, COPB2, DHX15, LARP4, BRIX1, TUBB, ESCO2, ODC1, DCAF13, RMI1, IPO4, DCAF12, NUP133,
TMPO, ZWILCH, RRM1, HAUS6, TSNAX, RP11-432B6.3, BZW2, NUP37, TOMM70, TFB2M, POLR2B, UBE2T, DPP8, RPL4, MCM10, PPIL1, DNM1L, MTHFD1, CENPH, PSME3, TIGD2, VPS35, RLIG1, SLF1, UHRF1,
BLM, RIOK1, POLE3, SCAF11, ABCF2, ZC3H15, TSR1, DDX19A, SLBP, RBM18, UBE3C, FAM217B, FANCB, RBBP7, MTAP, GSTCD, SASS6, TTK, BAZ1B, PTCD3, SUV39H2, KIF20B, TRAPPC11, SF3B3, GNL3,
CDC6, HNRNPF, VARS1, CHAC2, PYCR1, NELFCD, SYNCRIP, STIL, CCAR1, MRPL19, TMEM177, NAA35, ATP5F1A, CAND1, IMPDH2, NME1, TRMT10A, ACLY, LBR, DTL, RFWD3, SACM1L, KPNA6, ATL2, NUP205,
NUP153, CCDC47, NOL11, ECT2, UBQLN1, PARP1, NPM1, RP11-603J24.9, TOPBP1, CLPX, ATE1, MCM8, LYPLA1, XPO5, SFXN1, ORC1, RP11-424C20.2, CHCHD3, UMPS, CEBPZ, CDC25A, INTS8, NCAPD2, DHX40P1, FAM216A,
PTMA, RNGTT, EIF4BP3, ZGRF1, RCC1, CFAP97, RPL7L1, IREB2, CNBP, WDR36, GTF2H3, COA7, ATIC, CACYBP, TPP2, RPL7, U2SURP, ZNF146, PRPF8, QTRT2, PLK4, CNOT1, METAP1D, CKAP2, NOP58
